# primordial germ cell of gonad

Organism: Mus musculus
Source: Alliance of Genome Resources curated wild-type expression
Aspect: anatomical structure

Genes expressed here (61):
- 4930422N03Rik (RIKEN cDNA 4930422N03 gene): (TS19, RNA in situ) PMID:22844512
- Bax (BCL2-associated X protein): (TS19, RT-PCR) PMID:14623242
- Bcl2l1 (BCL2-like 1): (TS19, RT-PCR) PMID:14623242
- Blm (Bloom syndrome, RecQ like helicase): (TS20, immunohistochemistry) PMID:37563658; (TS19, immunohistochemistry) PMID:37563658
- Ccnb1 (cyclin B1): (TS19, immunohistochemistry) PMID:37563658; (TS20, immunohistochemistry) PMID:37563658
- Cdh1 (cadherin 1): (TS19, immunohistochemistry) PMID:19269320; (TS19, immunohistochemistry) PMID:10395010; 2 more
- Ctnnb1 (catenin beta 1): (TS20, immunohistochemistry) PMID:17055474; (TS21, immunohistochemistry) PMID:17055474
- Dazl (deleted in azoospermia-like): (TS19, immunohistochemistry) PMID:34301885
- Ddx4 (DEAD box helicase 4): (TS21, immunohistochemistry) PMID:35772791; (TS21, immunohistochemistry) PMID:17055474; 10 more
- Dppa2 (developmental pluripotency associated 2): (TS19, RNA in situ) PMID:16990585
- Dppa3 (developmental pluripotency-associated 3): (TS20, immunohistochemistry) PMID:23595900; (TS20, immunohistochemistry) PMID:15939376; 7 more
- Dppa4 (developmental pluripotency associated 4): (TS17, RNA in situ) PMID:16990585; (TS19, RNA in situ) PMID:16990585
- Esrrb (estrogen related receptor, beta): (TS19, RNA in situ) PMID:15003627
- Fancd2 (Fanconi anemia, complementation group D2): (TS19, immunohistochemistry) PMID:37563658; (TS20, immunohistochemistry) PMID:37563658
- Fos (Fos proto-oncogene, AP-1 transcription factor subunit): (TS20, RT-PCR) PMID:8369223
- Fut4 (fucosyltransferase 4): (TS20, immunohistochemistry) PMID:17055474; (TS20, immunohistochemistry) PMID:37563658; 5 more
- Gcna (germ cell nuclear acidic protein): (TS19, immunohistochemistry) PMID:15042697; (TS19, immunohistochemistry) PMID:10208994; 5 more
- Hpgds (hematopoietic prostaglandin D synthase): (TS19, RNA in situ) PMID:21887724
- Hsp90aa1 (heat shock protein 90, alpha (cytosolic), class A member 1): (TS20, immunohistochemistry) PMID:12136260; (TS19, immunohistochemistry) PMID:12136260
- Ifitm3 (interferon induced transmembrane protein 3): (TS20, knock-in reporter) PMID:18505827
- Itgb1 (integrin beta 1 (fibronectin receptor beta)): (TS17, immunohistochemistry) PMID:10079228
- Jun (Jun proto-oncogene, AP-1 transcription factor subunit): (TS20, RT-PCR) PMID:8369223
- Kit (Kit proto-oncogene receptor tyrosine kinase): (TS20, RT-PCR) PMID:7999045; (TS20, RT-PCR) PMID:8369223; 2 more
- Krt8 (keratin 8): (TS21, immunohistochemistry) PMID:33490911
- Lef1 (lymphoid enhancer binding factor 1): (TS19, immunohistochemistry) PMID:34301885
- Lig1 (ligase I, DNA, ATP-dependent): (TS19, immunohistochemistry) PMID:37563658; (TS20, immunohistochemistry) PMID:37563658
- Lrp4 (low density lipoprotein receptor-related protein 4): (TS17, RNA in situ) PMID:16434236; (TS19, RNA in situ) PMID:16434236
- Lrrc34 (leucine rich repeat containing 34): (TS19, RNA in situ); (TS19, RNA in situ) PMID:22844512
- Mki67 (antigen identified by monoclonal antibody Ki 67): (TS20, immunohistochemistry) PMID:17055474
- Muc1 (mucin 1, transmembrane): (TS17, immunohistochemistry) PMID:9693136; (TS19, immunohistochemistry) PMID:9693136
- Nanog (Nanog homeobox): (TS20, immunohistochemistry) PMID:15939376; (TS19, RNA in situ) PMID:12787505; 1 more
- Nanos3 (nanos C2HC-type zinc finger 3): (TS21, immunohistochemistry) PMID:20174582; (TS19, immunohistochemistry) PMID:20174582
- Neil2 (nei like 2 (E. coli)): (TS20, immunohistochemistry) PMID:37563658; (TS19, immunohistochemistry) PMID:37563658
- Nr5a1 (nuclear receptor subfamily 5, group A, member 1): (TS19, RNA in situ) PMID:16003771
- Nr5a2 (nuclear receptor subfamily 5, group A, member 2): (TS19, RNA in situ) PMID:16003771
- Parp3 (poly (ADP-ribose) polymerase family, member 3): (TS19, immunohistochemistry) PMID:37563658; (TS20, immunohistochemistry) PMID:37563658
- Pcna (proliferating cell nuclear antigen): (TS19, immunohistochemistry) PMID:37563658; (TS20, immunohistochemistry) PMID:37563658
- Pecam1 (platelet/endothelial cell adhesion molecule 1): (TS18, immunohistochemistry) PMID:10654601; (TS20, immunohistochemistry) PMID:12736726; 3 more
- Pgk1 (phosphoglycerate kinase 1): (TS19, knock-in reporter) PMID:33913476; (TS15, knock-in reporter) PMID:33913476; 3 more
- Piwil2 (piwi-like RNA-mediated gene silencing 2): (TS21, RNA in situ) PMID:19114715
- Pou5f1 (POU domain, class 5, transcription factor 1): (TS21, immunohistochemistry) PMID:23463509; (TS18, immunohistochemistry) PMID:20969841; 25 more
- Prdm1 (PR domain containing 1, with ZNF domain): (TS15, immunohistochemistry) PMID:12204275; (TS18, immunohistochemistry) PMID:12204275; 1 more
- Rad51 (RAD51 recombinase): (TS20, immunohistochemistry) PMID:37563658; (TS19, immunohistochemistry) PMID:37563658
- Rhox9 (reproductive homeobox 9): (TS18, RNA in situ) PMID:10864470
- Rif1 (replication timing regulatory factor 1): (TS19, immunohistochemistry) PMID:15042697
- Sall4 (spalt like transcription factor 4): (TS20, immunohistochemistry) PMID:22572102; (TS17, RNA in situ)
- Smad1 (SMAD family member 1): (TS20, immunohistochemistry) PMID:15993878
- Smad2 (SMAD family member 2): (TS17, immunohistochemistry) PMID:15993878; (TS20, immunohistochemistry) PMID:15993878
- Smad5 (SMAD family member 5): (TS20, immunohistochemistry) PMID:15993878
- Smad9 (SMAD family member 9): (TS20, immunohistochemistry) PMID:15993878
- Stc1 (stanniocalcin 1): (TS17, immunohistochemistry) PMID:11146507
- Sycp3 (synaptonemal complex protein 3): (TS17, immunohistochemistry) PMID:26834021
- Tex14 (testis expressed gene 14 intercellular bridge forming factor): (TS19, immunohistochemistry) PMID:22245112
- Tfap2c (transcription factor AP-2, gamma): (TS21, immunohistochemistry) PMID:40063068
- Trp63 (transformation related protein 63): (TS19, immunohistochemistry) PMID:15922574; (TS17, immunohistochemistry) PMID:15922574
- Usp9x (ubiquitin specific peptidase 9, X chromosome): (TS17, RNA in situ) PMID:14516667; (TS19, immunohistochemistry) PMID:14516667; 2 more
- Utf1 (undifferentiated embryonic cell transcription factor 1): (TS20, immunohistochemistry) PMID:15993878; (TS17, immunohistochemistry) PMID:15993878
- Wdr5 (WD repeat domain 5): (TS19, immunohistochemistry) PMID:22523547
- Wt1 (WT1 transcription factor): (TS19, immunohistochemistry) PMID:16822657
- Xist (inactive X specific transcripts): (TS20, RT-PCR) PMID:7999045
- Zfp148 (zinc finger protein 148): (TS20, RNA in situ) PMID:12524542

Identifier: EMAPA:16578
Parent terms: is a primordial germ cell; part of genitourinary system; part of gonad primordium; part of gonad; part of urogenital ridge
